microRNA set: GO0006909 phagocytosis
Species: Mus musculus
Database: miEAA, miRWalk GO mature

microRNAs (16):
- mmu-let-7b-5p
- mmu-miR-124-3p
- mmu-miR-136-5p
- mmu-miR-149-5p
- mmu-miR-15a-5p
- mmu-miR-17-5p
- mmu-miR-181a-5p
- mmu-miR-19b-3p
- mmu-miR-22-3p
- mmu-miR-223-3p
- mmu-miR-34b-5p
- mmu-miR-362-5p
- mmu-miR-425-5p
- mmu-miR-541-5p
- mmu-miR-7b-5p
- mmu-miR-9-5p
